NOTCH -> NF-kB Signaling
Homo sapiens, Enrichr library Elsevier Pathway Collection

Set type: genes taking part in a curated pathway
Resource: http://www.transgene.ru/disease-pathways/

Genes (9):
- ADAM17 (ADAM metallopeptidase domain 17)
- LCK (LCK proto-oncogene, Src family tyrosine kinase)
- JAG1 (jagged canonical Notch ligand 1)
- NFKBIA (NFKB inhibitor alpha)
- PDPK1 (3-phosphoinositide dependent protein kinase 1)
- DLL1 (delta like canonical Notch ligand 1)
- NOTCH1 (notch receptor 1)
- DLL4 (delta like canonical Notch ligand 4)
- AKT1 (AKT serine/threonine kinase 1)
